Cell type: Cycling cell, Brain
Species: Mus musculus
Database: CellMarker 2.0
Papers: Single-cell analysis reveals T cell infiltration in old neurogenic niches. Nature 2019 (PMID 31270459)
Tissue: Brain
Condition: normal

Marker genes (1):
- Mki67 (antigen identified by monoclonal antibody Ki 67): experiment (PMID 31270459)
